# long QT syndrome 15

Organism: Drosophila melanogaster
Source: Alliance of Genome Resources disease annotations
Evidence codes: IEA electronic annotation

A long QT syndrome that has material basis in dominant inheritance of mutation in the CALM2 gene on chromosome 2p21.

Associated genes (1):
- Cam (Calmodulin): implicated via orthology, IEA based on CALM2 (Hsa)

Identifier: DOID:0110656
Synonyms: LQT15
Parent terms: is a autosomal dominant disease; is a long QT syndrome
